Organism: Homo sapiens
Source: HumanCyc, ConsensusPathDB

Genes (1):
- CYP11A1 (cytochrome P450 family 11 subfamily A member 1)

Pathway: pregnenolone biosynthesis
